1-phosphatidylinositol-5-phosphate 4-kinase activity
Homo sapiens, Gene Ontology annotations

Catalysis of the reaction: a 1-phosphatidyl-1D-myo-inositol 5-phosphate + ATP = a 1-phosphatidyl-1D-myo-inositol 4,5-bisphosphate + ADP + H+.

Identifier: GO:0016309
Synonyms: PIP4K
Parent terms: is a phosphatidylinositol kinase activity
Aspect: molecular function
Evidence codes: EXP inferred from experiment; IBA biological aspect of ancestor; IDA direct assay; IEA electronic annotation

Genes annotated directly (3):
- PIP4K2B (phosphatidylinositol-5-phosphate 4-kinase type 2 beta): enables, IEA; IBA
- PIP4K2C (phosphatidylinositol-5-phosphate 4-kinase type 2 gamma): enables, IEA; IBA
- PIP4K2A (phosphatidylinositol-5-phosphate 4-kinase type 2 alpha): enables, IDA PMID:30718367; EXP PMID:9367159; IEA; IBA
